# ABplappap

Organism: Caenorhabditis elegans
Source: WormBase anatomy annotations

embryonic cell

Genes expressed here (5):
- egl-18 (Putative transcription factor egl-18): WBPaper00004833
- elt-6 (Transcription factor elt-6): WBPaper00040986; WBPaper00004833
- hcp-3 (Histone H3-like centromeric protein hcp-3): uncertain, WBPaper00005281
- hlh-2 (Helix-loop-helix protein hlh-2): WBPaper00002826
- ten-1 (EGF-like domain-containing protein;Teneurin-1;Tox-GHH domain-containing protein): WBPaper00025239

Genes expressed here: WBPaper00040986 (32):
- R144.3 (C2H2-type domain-containing protein)
- eor-1 (C2H2-type domain-containing protein;Zinc finger protein)
- sup-37 (C2H2-type domain-containing protein)
- cep-1 (Transcription factor cep-1)
- saeg-2 (Suppressor of activated egl-4 protein 2)
- ceh-21 (Homeobox protein ceh-21)
- C25D7.10 (TPT domain-containing protein)
- T22C8.3 (C2H2-type domain-containing protein)
- mir-57 (ncRNA)
- nhr-23 (Nuclear hormone receptor family member nhr-23)
- eef-1A.1 (Elongation factor 1-alpha)
- hmg-1.2 (High mobility group protein 1.2)
- dsl-1 (Delta-like protein dsl-1)
- pax-3 (Paired box protein 3 homolog)
- dhhc-10 (Palmitoyltransferase)
- swsn-7 (ARID domain-containing protein;SWI/SNF chromatin remodeling complex subunit swsn-7)
- F16B12.6 (DUF7747 domain-containing protein)
- moe-3 (CCCH-type zinc finger protein moe-3)
- sma-9 (Transcription factor sma-9)
- ceh-43 (Homeobox domain-containing protein;Homeobox protein ceh-43)
- rbm-26 (C3H1-type domain-containing protein;RRM domain-containing protein)
- lin-39 (Homeobox protein lin-39)
- nhr-171 (Nuclear receptor domain-containing protein)
- lin-26 (Transcription factor lin-26)
- ceh-41 (Homeobox domain-containing protein)
- dpl-1 (Transcription factor dpl-1)
- pbrm-1 (Bromo domain-containing protein;HMG box domain-containing protein)
- nhr-25 (Nuclear hormone receptor family member nhr-25)
- nfyb-1 (Nuclear transcription factor Y subunit nfyb-1)
- egl-27 (Egg-laying defective protein 27;GATA-type domain-containing protein)
- mab-5 (Homeobox protein mab-5)
- nob-1 (Homeobox protein nob-1)

Identifier: WBbt:0006067
Parent terms: is a embryonic cell
